Set: gelsolin
Species: Homo sapiens
Database: Harmonizome dataset GeneRIF Biological Term Annotations
Set type: biological term
Association: gene-biological term associations from literature-supported statements describing functions of genes
Measurement: association by literature curation

Genes (31):
A1BG, ABCB1, ACTA1, AHSG, APP, ATF3, BCL2, CAPG, CASP3, CASP9, CDKN1A, CNN1, CP, CST3, EGR1, FURIN, GFAP, GSN, KRAS, MCM2, MMP14, NFKB1, PLAU, PRNP, SERPINE1,
SNCA, TP53, TTN, TTR, VDAC1, VIM
